Relations of Homo sapiens LMO7 in MSigDB transcription factor motif sets, through Pathway Commons

LMO7 has its expression controlled by LEF1; TEF.